# ion channel regulator activity

Organism: Homo sapiens
Source: miEAA, miRPathDB GO Molecular function mature

microRNAs (4):
- hsa-miR-6809-3p
- hsa-miR-1185-1-3p
- hsa-miR-1185-2-3p
- hsa-miR-4463
